Organism: Homo sapiens
Source: ChEA3 tissue library, brain
Content: genes co-expressed with the factor in samples of this tissue

Co-expressed genes (300):
PLOD2, CALU, IQGAP1, ADAM9, ITGB1, ZNF502, FNDC3B, DCBLD2, MYOF, SLC38A2, LAMC1, CLIC4, ATL3, ELK3, ANXA5, VCL, ZNF441, SEC24D, GNG12, LIMA1, PRKD3, CD164, ZNF189, LAPTM4A, BZW1,
TEAD1, S100A11, CAP1, COPB1, ARSJ, STT3A, HEG1, ACTR3, TRAM2, CD109, SVIL, OSMR, FBN1, ARF6, ANXA1, CAVIN1, FAM114A1, AHR, CAPZA1, LAMA4, UGCG, TMED7, CCDC80, RANP5, ABCE1,
LOX, ADM, EHD2, FSTL1, SRSF6, PLOD1, MSN, FRMD6, GPC6, P4HA1, CTNND1, NT5E, MEX3C, LAMB1, F2RL1, PPIB, BNIP3L, TFRC, WWTR1, LOXL2, EIF4E, DDX3X, EIF4G2, ERRFI1, FKBP9,
CAPN2, TRAM1, GLIPR1, CORO1C, FN1, FLNA, SEPTIN2, MYH9, POLR2B, KIRREL1, LGALS1, CTNNB1, CAV1, RP13-488H8.1, TWF1, EMP1, ITGA5, PTGFRN, PLP2, CD44, PHLDA1, NRP1, FOXM1, GNAI3, SEC22B,
CRIM1, SLC20A1, MCFD2, CNOT9, RRM1, ARID5B, NEDD1, SSR1, IL1R1, GNB4, SLC43A3, ANTXR1, WTAP, NIBAN2, CDC42EP3, PTPRG, RHOC, MLPH, RNF217, NIBAN1, NID2, WEE1, ILK, PDS5A, SEC23A,
CSNK1A1, ITGA3, PALLD, TNFRSF10D, ARHGAP29, WDR1, ADAM10, SEPTIN11, NOTCH2, TAGLN2, C1orf56, TGFB1I1, S100A10, CAV2, SOX9, FLNC, ARF4, TP53INP1, TLN1, LTBP1, ITGA1, HSP90B1, SEC31A, EPS8, TGFB1,
PGM3, HSPE1-MOB4, CAPZA2, ERAP2, S100A6, XPO1, POGLUT3, PIEZO1, SPARC, DDX5, SEMA5A, ARID2, TGFBR2, RP11-572P18.1, SLFN5, TBC1D23, MYO1B, KDELR3, MMP2, MAGT1, LDHAL6CP, ITGB5, DAB2, ZNF22, FXYD5,
PDGFC, AP3M1, ITGAV, MYL12A, TPM4, PTGER2, H3-3B, HBP1, ATP13A3, HMGCS1, TMEM263, CPNE3, EMP3, ELOVL5, ANLN, LRRC37A14P, CYBRD1, PLAU, NUP107, ANXA4, PAPOLA, HAT1, MAPK1IP1L, CBFB, STEAP3,
MYO1E, XPOT, PLAUR, EFEMP2, NCOA3, NAMPT, LOXL1, RACGAP1, COL5A2, TIMP1, ZMPSTE24, SH2D4A, SDCBP, TMED5, AKAP13, GALNT10, GALNT5, ZNF518B, TMEM64, BNC2, RBPJ, RND3, CDK1, SNAI2, THBS1,
CA12, FLNB, SPOCD1, WNT5A, CPA4, TXLNA, ECT2, RAB31, CD46, PPP6R3, IRAK1, ADAM12, STC1, SLCO4C1, GOLT1B, AGPS, ZNF217, GNS, RDH16, CD59, DDR2, SF3B1, MIER1, GSPT1, CALR,
CHD1, MARCHF7, BUB1, RSPRY1, WDHD1, TCF12, ETV4, CREB3L1, FOXL1, TMBIM6, KIF20B, PAICS, NDC1, KBTBD2, C6orf62, SMC4, MED13, OCIAD2, BCLAF1, GJD3, ADAM19, ZNF433, NID1, CALD1, DHX15,
DTX3L, EPRS1, P4HB, CPD, SSR3, ARL6IP1, EIF3E, SLC35F5, ERO1A, SAR1A, CCDC9B, SLC16A1, GAPDH, IRS1, MCOLN3, RAD54B, P3H1, WDR36, SHC1, NUP155, BMPR1A, CGGBP1, FILIP1L, EIF2S1, PSMA2

Transcription factor: HIF1A (hypoxia inducible factor 1 subunit alpha)
